# WYE-354

Organism: Homo sapiens
Source: Probes & Drugs

Targets (7):
- MAPKAP1 (MAPK associated protein 1): biochemical pActivity 8.3
- RPTOR (regulatory associated protein of MTOR complex 1): biochemical pActivity 8.3
- PIK3CG (phosphatidylinositol-4,5-bisphosphate 3-kinase catalytic subunit gamma): biochemical pActivity 5.2
- PIK3CA (phosphatidylinositol-4,5-bisphosphate 3-kinase catalytic subunit alpha): biochemical pActivity 5.99
- RICTOR (RPTOR independent companion of MTOR complex 2): biochemical pActivity 8.3
- MLST8 (MTOR associated protein MLST8): biochemical pActivity 8.3
- MTOR (mechanistic target of rapamycin kinase): inhibitor; biochemical pActivity 8.3; cellular pActivity 8.34
